protein lipoylation
Xenopus tropicalis, Gene Ontology annotations

The lipoylation of peptidyl-lysine to form peptidyl-N6-lipoyl-L-lysine.

Identifier: GO:0009249
Synonyms: peptidyl-lysine lipoylation; protein-lipoic acid cofactor linkage
Parent terms: is a peptidyl-lysine modification; is a protein maturation
Aspect: biological process
Evidence codes: IEA electronic annotation; ISS sequence or structural similarity

Genes annotated directly (3):
- lias (lipoic acid synthetase): acts upstream of or within, IEA
- lipt1 (lipoyltransferase 1): acts upstream of or within, IEA
- lipt2 (lipoyl(octanoyl) transferase 2): acts upstream of or within, IEA; ISS
